# diabetes mellitus (part 2 of 2)

Organism: Rattus norvegicus
Source: Alliance of Genome Resources disease annotations
Further genes annotated only to more specific terms: 446
Evidence codes: IAGP association of genotype and phenotype; IDA direct assay; IEA electronic annotation; IEP expression pattern; IMP mutant phenotype

A glucose metabolism disease that is characterized by chronic hyperglycaemia with disturbances of carbohydrate, fat and protein metabolism resulting from defects in insulin secretion, insulin action, or both.

Associated genes, continued:
- Icam1: marker, IEP PMID:18413153; IEP PMID:20136425 | marker via orthology, IEA based on ICAM1 (Hsa)
- Prkra (protein activator of interferon induced protein kinase EIF2AK2): marker, IEP PMID:21897745
- Serpine1: implicated, IDA PMID:10910004
- Scnn1b: marker, IEP PMID:18029369; IEP PMID:18162719
- Dut: implicated via orthology, IEA based on DUT (Hsa)
- Cyp2c55: implicated via orthology, IEA based on CYP2C9 (Hsa)
- Cyba: marker, IEP PMID:20226688; IEP PMID:23905384
- Kif5b (kinesin family member 5B): marker, IEP PMID:23776493
- Capn10: marker, IEP PMID:22568896
- Glcci1: marker, IEP PMID:27174202
- Ghr: marker, IEP PMID:7964296
- Vdac1: marker, IEP PMID:19634143
- Adipor2: implicated, IDA PMID:19220660
- Cyp1a1: implicated via orthology, IEA based on CYP1A1 (Hsa) | implicated, IDA PMID:10711628
- Acp1: implicated via orthology, IEA based on ACP1 (Hsa)
- Hbbl1: implicated via orthology, IEA based on HBB (Hsa)
- Mir126a: marker via orthology, IEA based on MIR126 (Hsa)
- Atp2a2: marker, IEP PMID:20122173; IEP PMID:28483572 | implicated, IDA PMID:21300842
- Prkcd: marker, IEP PMID:11576956
- Bdkrb1: implicated, IDA PMID:12522068 | marker, IEP PMID:12489796
- Sstr2: marker, IEP PMID:7956902
- Htra1: marker via orthology, IEA based on HTRA1 (Hsa)
- Ghrhr: marker, IEP PMID:18285528
- Cck (cholecystokinin): implicated, IDA PMID:15536283
- Aqp2: marker, IEP PMID:11380083
- Pcsk2: marker, IEP PMID:11730986
- Enpp1: implicated via orthology, IEA based on ENPP1 (Hsa)
- Ndufs3: marker, IEP PMID:20876714; IEP PMID:22387129
- Hcn3: marker, IEP PMID:19815055
- Mapk3: implicated, IDA PMID:21330660
- Il1rn: implicated via orthology, IEA based on IL1RN (Hsa)
- Cyp2c24 (cytochrome P450, family 2, subfamily c, polypeptide 24): implicated via orthology, IEA based on CYP2C9 (Hsa)
- Nat1: implicated via orthology, IEA based on NAT2 (Hsa)
- Bcl2: marker, IEP PMID:15649569; IEP PMID:18991018
- Mir142: marker via orthology, IEA based on MIR142 (Hsa)
- Vegfa: marker, IEP PMID:16741021 | implicated, IDA PMID:19934008
- Reg1a: marker, IEP PMID:8574288 | implicated, IDA PMID:8170952
- Ntrk2: marker, IEP PMID:30816461
- Foxa2: marker, IEP PMID:19433262
- Hmgcs1 (3-hydroxy-3-methylglutaryl-CoA synthase 1): marker, IEP PMID:18452227
- Tomm70: marker, IEP PMID:23255365
- Hspg2: marker, IEP PMID:9068943
- Mt1a: marker, IEP PMID:26126619
- Comt: implicated, IDA PMID:12010186
- Acsl3 (acyl-CoA synthetase long-chain family member 3): marker, IEP PMID:21136146
- Gnat3: marker, IEP PMID:18824257
- Apoc2: marker via orthology, IEA based on APOC2 (Hsa)
- Stat1: implicated, IDA PMID:14678947
- Ngfr (nerve growth factor receptor): marker, IEP PMID:21136036; IEP PMID:26282349
- Gnmt: marker, IEP PMID:15347642
- Rhoa: implicated, IDA PMID:17589825
- Cdk9 (cyclin-dependent kinase 9): marker, IEP PMID:20828602
- Gjb6: marker, IEP PMID:21567444
- Aqp1: marker, IEP PMID:19748503; IEP PMID:19596320
- Kcna5: marker, IEP PMID:17982915
- Slc29a1: marker, IEP PMID:16873415
- Ercc1: marker, IEP PMID:22228707
- Alad: marker via orthology, IEA based on ALAD (Hsa) | implicated, IDA PMID:18668330; IDA PMID:21864646; IDA PMID:24947461 | marker, IEP PMID:10224671; IEP PMID:19043199
- Vim: marker via orthology, IEA based on VIM (Hsa)
- Trpc1: marker, IEP PMID:18184923
- Hcn2: marker, IEP PMID:19815055
- Rela: marker, IEP PMID:18500427; IEP PMID:18633731
- Ercc4: marker, IEP PMID:22228707
- Hspd1: marker, IEP PMID:17280490
- Abcb1a: marker, IEP PMID:26460146; IEP PMID:17664251 | implicated, IAGP PMID:17074306; IDA PMID:21685928
- Npy2r: marker, IEP PMID:18201831
- Entpd1: marker, IEP PMID:17119848; IEP PMID:18687327
- Txn1: marker, IEP PMID:20571744
- Hcn1: marker, IEP PMID:19815055
- Lep: implicated, IDA PMID:20695765; IMP PMID:19491210
- Lpcat1: marker, IEP PMID:7608134
- Mafa: marker, IEP PMID:23801580
- Cps1: marker, IEP PMID:2882780
- Gipr: implicated via orthology, IEA based on GIPR (Hsa) | marker, IEP PMID:12789546
- Gata4: marker, IEP PMID:22293779
- Acp5 (acid phosphatase 5, tartrate resistant): marker, IEP PMID:19699734
- Mir145: marker, IEP PMID:28051023
- Klk1: marker, IEP PMID:10604522
- Alas1: marker, IEP PMID:6688350
- Cyp19a1: marker, IEP PMID:20428845
- Cftr: implicated via orthology, IEA based on cftr (Dre)
- Ifng: marker, IEP PMID:20213480
- Tgfb1: marker, IEP PMID:15855808 | marker via orthology, IEA based on TGFB1 (Hsa)
- Acmsd: implicated, IDA PMID:12042425 | marker, IEP PMID:19169727
- Slc28a3: implicated, IDA PMID:16014043
- Pecam1: marker, IEP PMID:21967314
- Gstt1 (glutathione S-transferase theta 1): implicated via orthology, IEA based on GSTT1 (Hsa)
- Umps: marker, IEP PMID:1476792; IEP PMID:3907307
- Oxct1: marker, IEP PMID:3548709
- Il4: marker, IEP PMID:25191525
- Mas1: marker, IEP PMID:18679036
- Pdp2: marker, IEP PMID:12765946
- Atp5f1a: marker, IEP PMID:28526935
- Glo1: implicated via orthology, IEA based on GLO1 (Hsa)
- Mef2c: marker, IEP PMID:18413674
- Epo: marker, IEP PMID:24673486
- Nox4: marker, IEP PMID:19686728
- Ikbkb: implicated, IDA PMID:20362663
- Osbp: implicated, IDA PMID:18230613
- Nr3c1: marker, IEP PMID:21744335; IEP PMID:26883980
- Nppa (natriuretic peptide A): marker, IEP PMID:15789000; IEP PMID:17151304
- Casp9: marker, IEP PMID:15976052; IEP PMID:24252320
- Hadh: marker, IEP PMID:7050060
- Glul: marker, IEP PMID:21770802; IEP PMID:23284834; IEP PMID:23595285; 2 more
- Mbp: implicated, IDA PMID:23667870
- Cdh1: marker via orthology, IEA based on CDH1 (Hsa)
- Cyp27b1: implicated, IDA PMID:3295473
- Lpin1: marker, IEP PMID:14718385
- Gmps: marker, IEP PMID:3043317
- Abcb1b (ATP-binding cassette, sub-family B member 1B): marker, IEP PMID:26460146; IEP PMID:17664251 | implicated, IDA PMID:17074306
- Itgb3: marker, IEP PMID:12606526
- Hmgcr (3-hydroxy-3-methylglutaryl-CoA reductase): implicated, IMP PMID:15111316 | implicated via orthology, IEA based on HMGCR (Hsa)
- Ccl2: marker, IEP PMID:17876613; IEP PMID:18976114 | implicated, IDA PMID:16891764
- Txnrd2: marker, IEP PMID:20571744
- Ccnt1: marker, IEP PMID:20828602
- Ogt: implicated, IDA PMID:15561949 | implicated via orthology, IEA based on ogt-1 (Cel)
- Ica1: implicated, IDA PMID:7918678
- Bmp5: implicated via orthology, IEA based on gbb (Dme)
- Sod3: implicated via orthology, IEA based on SOD3 (Hsa)
- Grin2b: marker, IEP PMID:20056114
- Mmp1: marker, IEP PMID:20082587
- Itgam: marker, IEP PMID:10752954
- Apoa1: implicated, IDA PMID:17488882
- Nampt: marker, IEP PMID:18410550
- Tnfrsf1a: marker, IEP PMID:21481476
- Tnfsf10 (TNF superfamily member 10): implicated via orthology, IEA based on TNFSF10 (Hsa) | marker, IEP PMID:18649770
- Ugt2b1: marker, IEP PMID:20487213
- Myc: marker, IEP PMID:18030501
- Il1a: marker, IEP PMID:20555424
- Igf1r: marker, IEP PMID:20555424 | implicated via orthology, IEA based on InR (Dme), daf-2 (Cel) | marker via orthology, IEA based on IGF1R (Hsa)
- Pnpla5: implicated via orthology, IEA based on atgl-1 (Cel)
- Mir222: marker, IEP PMID:32194220
- Tnfrsf1b: implicated via orthology, IEA based on TNFRSF1B (Hsa)
- Drd2: marker, IEP PMID:17174299
- Dhodh (dihydroorotate dehydrogenase): marker, IEP PMID:1476792; IEP PMID:1723607
- Adss1: marker, IEP PMID:3360219
- Mpo: marker, IEP PMID:18436980
- Vwf: marker, IEP PMID:17546272
- Umod: marker, IEP PMID:10925066
- Fn1 (fibronectin 1): marker via orthology, IEA based on FN1 (Hsa) | marker, IEP PMID:22228707; IEP PMID:22937115
- Scap: marker, IEP PMID:20973890
- Litaf: marker, IEP PMID:21575160
- Flt1: marker, IEP PMID:16741021
- Pten: marker, IEP PMID:16961925
- Ptpn1: marker via orthology, IEA based on PTPN1 (Hsa)
- Igfbp1: marker, IEP PMID:7536658
- Ifnar1: implicated, IMP PMID:27999109; IMP (Ifnar1<em1>) PMID:27999109; IMP (Ifnar1<em2>) PMID:27999109
- Edn1: implicated, IDA PMID:18351623 | marker, IEP PMID:18516100
- mt-Nd4l: implicated via orthology, IEA based on MT-ND4L (Hsa)
- Cav1: marker, IEP PMID:25086377
- Nos1: implicated, IDA PMID:17347455
- Arg1: marker, IEP PMID:17967788
- Casq1: marker, IEP PMID:11976916
- Bmal1: implicated via orthology, IEA based on Bmal1 (Mmu) | marker, IEP PMID:18624957
- Tp53: marker, IEP PMID:24828139
- Cyp11b2: marker, IEP PMID:18582458
- Il33: marker, IEP PMID:28412870
- Gpr162: marker, IEP PMID:24937127
- Epor: marker, IEP PMID:24673486
- Sord: marker, IEP PMID:15064821
- Abcc9: marker, IEP PMID:22257425
- Ltbp1: marker, IEP PMID:17574405
- Acaa1a: marker, IEP PMID:17632588
- Pde3a: marker, IEP PMID:12793980
- Lipc: implicated, IDA PMID:18758746 | marker, IEP PMID:1868959
- Glrx: marker, IEP PMID:17324929
- Eln: marker, IEP PMID:18279932
- Pdx1: implicated via orthology, IEA based on PDX1 (Hsa), pdx1 (Dre) | marker, IEP PMID:14988244; IEP PMID:17235568 | implicated, IMP PMID:17460716
- Glp1r: implicated, IDA PMID:10580413
- Timp1: marker via orthology, IEA based on TIMP1 (Hsa) | marker, IEP PMID:17569353
- Cma1: marker, IEP PMID:15337505
- Clps: marker, IEP PMID:19577003
- Scnn1g: marker, IEP PMID:18029369; IEP PMID:18162719
- Serpinc1: implicated, IDA PMID:22309505 | marker, IEP PMID:24671746
- Atp5f1b: marker, IEP PMID:28397049
- Csf1r: implicated via orthology, IEA based on CSF1R (Hsa) | marker, IEP PMID:19219684
- Gjd3: marker, IEP PMID:23385797
- Ptpru: marker, IEP PMID:16539708
- Ins2: implicated via orthology, IEA based on INS (Hsa)
- Arg2: marker, IEP PMID:12841630
- Angpt2: marker, IEP PMID:15047628
- Cd36: marker, IEP PMID:16838191; IEP PMID:23691525
- Muc1: marker, IEP PMID:23977093
- Apoe: marker, IEP PMID:16947119 | implicated via orthology, IEA based on APOE (Hsa)
- Ppara: implicated via orthology, IEA based on Ppara (Mmu)
- Cybb: marker, IEP PMID:11157681; IEP PMID:15148062
- Ncf2: implicated, IDA PMID:14514646 | marker, IEP PMID:18061195
- Akt1: implicated, IDA PMID:21330660 | marker, IEP PMID:18599524; IEP PMID:29379801
- Igf1: marker, IEP PMID:19382144; IEP PMID:20555424; IEP PMID:22133301; 1 more | marker via orthology, IEA based on IGF1 (Hsa)
- Ctsl: marker, IEP PMID:14718385
- Isg15: marker, IEP PMID:20973890
- Rpe65: marker, IEP PMID:21862641
- Cyp2c66: implicated via orthology, IEA based on CYP2C9 (Hsa)
- Pnpla3: implicated via orthology, IEA based on atgl-1 (Cel)
- Igfbp4: marker, IEP PMID:7536658
- Cad: marker, IEP PMID:1476792
- Nefh: marker, IEP PMID:12941778
- Ptgis: marker, IEP PMID:8888351
- Oprk1 (opioid receptor, kappa 1): marker, IEP PMID:16924480
- Slc19a2: implicated via orthology, IEA based on SLC19A2 (Hsa)
- Anxa1: marker, IEP PMID:11423489
- Ep300: marker, IEP PMID:18657544 | implicated, IMP PMID:18413674; IDA PMID:22228707
- Max: implicated via orthology, IEA based on mxl-3 (Cel)
- Adcyap1: marker, IEP PMID:9864055
- Enpp2: marker, IEP PMID:22864860
- Pln: marker, IEP PMID:23443767
- Tlr2 (toll-like receptor 2): marker, IEP PMID:16740310; IEP PMID:24878329
- Nt5e: marker, IEP PMID:19723569
- Hdac2: marker, IEP PMID:19553350
- Cd40lg: marker, IEP PMID:19237211 | marker via orthology, IEA based on CD40LG (Hsa)
- Th: marker, IEP PMID:17151307
- Slc2a1: marker, IEP PMID:17935675; IEP PMID:8345816 | marker via orthology, IEA based on SLC2A1 (Hsa)
- Pfas: marker, IEP PMID:3043317
- S100b (S100 calcium binding protein B): marker, IEP PMID:14583344; IEP PMID:18708122
- Xdh: marker, IEP PMID:14532905
- Nr1h3: marker, IEP PMID:21136146
- Casp8: marker, IEP PMID:15976052; IEP PMID:19540304; IEP PMID:28843149
- Prom1 (prominin 1): implicated, IDA PMID:11237753
- Atp5pd: marker, IEP PMID:17465459
- Carhsp1: marker, IEP PMID:19997081
- Txn2: marker, IEP PMID:15039483; IEP PMID:20571744
- Cdkal1: implicated via orthology, IEA based on CDKAL1 (Hsa)
- Irs1: implicated, IDA PMID:22983684 | marker, IEP PMID:22820932
- Gfpt1: marker, IEP PMID:7589852
- Ogg1: marker, IEP PMID:18599524; IEP PMID:18676009
- Fabp4: marker, IEP PMID:9059981
- Mir223: marker via orthology, IEA based on MIR223 (Hsa)
- Adsl (adenylosuccinate lyase): marker, IEP PMID:3360219
- Khk: marker, IEP PMID:6088170
- Lrp1: implicated, IDA PMID:22889684
- Ccn2: marker, IEP PMID:19625611; IEP PMID:19820199; IEP PMID:34018385
- Aacs: implicated, IDA PMID:12034369
- F3: marker via orthology, IEA based on F3 (Hsa)
- Slc2a4: marker, IEP PMID:19252289
- Gh1: implicated, IDA PMID:2931155 | marker via orthology, IEA based on GH1 (Hsa) | marker, IEP PMID:19370419
- Kcnmb1: marker, IEP PMID:24589593
- Bckdhb: marker, IEP PMID:9460082
- Igfbp2: marker, IEP PMID:7536658
- Tp63: marker, IEP PMID:20041964
- Chat: marker, IEP PMID:26282349
- Fabp3 (fatty acid binding protein 3): marker, IEP PMID:7744030
- Selp: implicated, IDA PMID:18095572
- Gsr: marker via orthology, IEA based on GSR (Hsa) | marker, IEP PMID:20187988; IEP PMID:25050809
- Psmb9: marker, IEP PMID:20968039
- Abat: implicated, IDA PMID:9846053
- H6pd: implicated, IDA PMID:20923496
- Casp1 (caspase 1): marker, IEP PMID:18398369
- Hmgb1: marker, IEP PMID:19959191; IEP PMID:23261684
- Ntrk1: marker, IEP PMID:21136036; IEP PMID:22044876
- Npy: marker, IEP PMID:21042571
- Pnpla2: implicated via orthology, IEA based on atgl-1 (Cel)
- Tnc: marker, IEP PMID:17999372
- Clock: implicated via orthology, IEA based on Clock (Mmu)
- Atp5pf: marker, IEP PMID:28731155
- Tcf7l2: implicated via orthology, IEA based on TCF7L2 (Hsa)
- Ndufs2: marker, IEP PMID:20876714
- Srebf1: marker, IEP PMID:19048273; IEP PMID:32535406
- Hnf4a: marker, IEP PMID:18184923
- Bax: marker, IEP PMID:18991018; IEP PMID:23267840
- G6pd (glucose-6-phosphate dehydrogenase): implicated via orthology, IEA based on G6PD (Hsa) | marker, IEP PMID:16718375; IEP PMID:19374864; IEP PMID:25116122
- Aoc3: implicated, IMP PMID:19635478 | marker, IEP PMID:2218072
- Prkaa2: marker, IEP PMID:32535406
- Smad1: marker, IEP PMID:16482100
- Tf: marker, IEP PMID:17081048
- Irs2 (insulin receptor substrate 2): marker, IEP PMID:20555424
- Cald1: marker, IEP PMID:10644879
- Cyp26b1: marker, IEP PMID:26126619
- Dcn: marker, IEP PMID:15713786
- Mmp3: marker via orthology, IEA based on MMP3 (Hsa)
- Map2k3: marker, IEP PMID:11473637
- Tomm40: marker, IEP PMID:23255365
- Ppargc1a: marker, IEP PMID:18270681 | implicated, IMP PMID:19520786; IDA PMID:23272147
- Fas: marker, IEP PMID:19820199
- Nr1h4: marker, IEP PMID:15047603
- Cdkn1a: marker, IEP PMID:24828139
- Ager: marker via orthology, IEA based on AGER (Hsa) | implicated, IDA PMID:22476978 | marker, IEP PMID:16283249; IEP PMID:34018385
- Nppb: marker via orthology, IEA based on NPPB (Hsa) | marker, IEP PMID:17151299
- Nat3: implicated via orthology, IEA based on NAT2 (Hsa)
- Aanat: marker, IEP PMID:18624957
- Otc: marker, IEP PMID:9628242
- Mmp10: marker via orthology, IEA based on MMP10 (Hsa)
- Ece1: marker, IEP PMID:23600389
- Nfe2l2: marker, IEP PMID:23331247
- Nos2: marker, IEP PMID:21993016
- Cbs: marker, IEP PMID:12198128
- Crh: marker, IEP PMID:9652969
- Insig2: marker, IEP PMID:12624180
- Insr: implicated, IDA PMID:18376071; IDA PMID:18638371 | marker, IEP PMID:1280238; IEP PMID:17855644; IEP PMID:2180315 | implicated via orthology, IEA based on INSR (Hsa), InR (Dme), daf-2 (Cel)
- Pemt: marker, IEP PMID:17116711
- Il2 (interleukin 2): marker, IEP PMID:20213480
- Kcna2 (potassium voltage-gated channel subfamily A member 2): marker, IEP PMID:17982915
- Abcc3: marker, IEP PMID:20487213
- Wfs1 (wolframin ER transmembrane glycoprotein): implicated, IMP (Wfs1<em1Ptsn>) PMID:28860598; IMP PMID:28860598 | implicated via orthology, IEA based on WFS1 (Hsa)
- Adra1a: marker, IEP PMID:17054657
- Igfbp3: implicated, IMP PMID:25582342 | marker, IEP PMID:18068478; IEP PMID:7536658

Shown not to apply (2):
- Adipor2 : not implicated, IDA PMID:17884446
- Nos2 : not marker, IEP PMID:9349594

Identifier: DOID:9351
Synonyms: diabetes
Parent terms: is a endocrine system disease; is a glucose metabolism disease
Child terms with annotated genes: Donohue syndrome (1); maturity-onset diabetes of the young (18); microcephaly, epilepsy, and diabetes syndrome (2); thiamine-responsive megaloblastic anemia syndrome (3); pancreatic hypoplasia-diabetes-congenital heart disease syndrome (1); Woodhouse-Sakati syndrome (1); gestational diabetes (61); prediabetes syndrome (16); neonatal diabetes mellitus (8); Diabetes Complications (241); type 2 diabetes mellitus (589); type 1 diabetes mellitus (195)
